Gene set: Sclerosteosis
Species: Homo sapiens
Database: Enrichr library Rare Diseases AutoRIF ARCHS4 Predictions
Set type: genes associated with a disease
Resource: https://amp.pharm.mssm.edu/geneshot/

Genes (200):
PKM RAB11FIP5 ITGAV LTBP1 MEPE CDH11 TMEM184B DAG1 CYTH3 HDLBP LOX GPC1 SKI PXDN ADAM9 MPRIP PTPRK TEAD1 GALNT2 CARM1 EHD2 PTK7 MYL9 BCAR1 SPARC
MYO1C CRIM1 FRMD6 ECE1 EFEMP2 PXDC1 SASH1 COL6A2 SZRD1 SLC39A7 LATS2 HEG1 FZD1 CAPNS1 SLC4A2 CALD1 CCN1 NIBAN2 CD276 TRIO FSTL1 ZC3H7B IBSP MAP4 FLNA
CCN2 SCAF1 PLXNB2 KIRREL1 VIM AFAP1 SNX33 DDR2 CRTAP CHPF2 CNOT12 FGFRL1 CLIC4 CHST3 PDLIM7 CDC42BPB LRP1 CALU MRC2 LMNB2 FN1 NOMO1 RRBP1 PARVA RAD23B
PDGFRB COL4A2 SLC12A4 EIF4G1 LOXL2 VCL WDR1 TIMP2 EVC LAMP1 ACTN4 NACC1 LAMB1 CKAP4 POFUT2 TTYH3 TGFB2 CYFIP1 DKK3 INF2 FERMT2 NID1 FBN1 LAMB2 ARHGEF11
NCOR2 ARHGAP35 GPR107 COL5A2 CHPF TSPAN9 TUBB6 LTBP2 DOCK1 TEAD2 RCN3 MYH9 CD248 PLOD1 MXRA8 IRS1 VASN MGAT4B PLOD3 ANKRD52 FKBP10 ACTN1 ITGB1 COL5A1 TAGLN
MMP14 GAS6 INTS1 MARVELD1 CCND1 MMP2 PVR ANTXR1 SEPTIN11 FAM168B CHAD MFGE8 UBE2Z COL1A2 TPM4 EPHB4 SDF4 STC2 ADGRA2 EXT1 CAVIN1 CTNNA1 ERF SH3BP4 SH3PXD2B
CENPB LAMC1 DVL3 MYOF SYDE1 ANGPTL2 SELENON RAI14 NFE2L1 SH3PXD2A TAOK2 COL18A1 SERPINH1 LMO7 COL16A1 TNFRSF12A APP SEC61A1 ANO6 GNG12 DAPK3 INPPL1 ARHGEF17 GANAB NECTIN2
BCL9L SCARF2 ZDHHC5 SHC1 COL6A1 YAP1 PCDHGB5 AKT1 HTRA1 COL12A1 TFE3 NDST1 RHBDF1 SMAD3 LASP1 ABL1 PLXNA1 PCOLCE NOTCH2 TRAM2 EMILIN1 ITGB5 LMNA CD151 LOXL1
